LINC00342
Homo sapiens, Enrichr library lncHUB lncRNA Co-Expression

Set type: genes whose expression correlates most with the named gene across public RNA-seq samples
Resource: https://amp.pharm.mssm.edu/lnchub/

Genes (100):
ARL17A, ZNF224, CCDC66, INTS6L, PNISR, ZNF514, TUBGCP6, GNRH1, L3MBTL1, NR2C2, NPIPB8, HNRNPH1, WSB1, NKTR, NPIPA9, ZNF169, WDR27, N4BP2L2, ZNF26, RSRP1, AGAP4, SUGP2, PNN, NPIPB9, CENATAC,
TSSK3, CCNL2, ANKRD36B, KHDC4, ARGLU1, AP4B1, DMTF1, ANKRD10, ANKRD36, RGL4, HNRNPDL, DDX17, FAM229A, NPIPB2, PAXBP1, TSSK4, OSBPL7, RBM5, MSH5-SAPCD1, SRSF11, CCNT2, LRRC37A, NPIPB11, ZNF276, NPIPB5,
RBM33, ADAM28, TCERG1, FAM227A, ANKRD36C, LENG8, ZNF337, ZRANB2, CLK1, RNPC3, MZF1, FAM193B, SREK1, MDM4, ZNF700, RBM25, TTC14, AGAP6, TIA1, SEC31B, TRIM52, C2orf92, CAPN8, SRRM2, CATSPER2,
RSKR, OGT, RBM6, NPIPB3, GOLGA6L4, NPIPB12, FNBP4, NPIPB13, LY6G5B, NPIPB6, DNAH1, TTLL3, CCDC14, LUC7L, CDK5RAP3, INO80D, DNHD1, ABCA7, MSH5, NPIPA1, NPIPB4, UVSSA, LUC7L3, AGAP5, LRRC37A2
